heterotrimeric G-protein complex
Candida tropicalis MYA-3404, Gene Ontology annotations

Any of a family of heterotrimeric GTP-binding and hydrolyzing proteins; they belong to a superfamily of GTPases that includes monomeric proteins such as EF-Tu and RAS. Heterotrimeric G-proteins consist of three subunits; the alpha subunit contains the guanine nucleotide binding site and possesses GTPase activity; the beta and gamma subunits are tightly associated and function as a beta-gamma heterodimer; extrinsic plasma membrane proteins (cytoplasmic face) that function as a complex to transduce signals from G protein-coupled receptors to an effector protein.

Identifier: GO:0005834
Parent terms: is a plasma membrane protein complex; is a GTPase complex; part of extrinsic component of cytoplasmic side of plasma membrane
Aspect: cellular component
Evidence codes: IEA electronic annotation

Genes annotated directly (2):
- CAG1 (guanine nucleotide-binding protein subunit alpha): part of, IEA
- STE18 (Ste18p): part of, IEA
